Organism: Homo sapiens
Source: Harmonizome dataset GO Biological Process Annotations 2015
Set type: biological process

Genes (14):
- APOA2 (apolipoprotein A2)
- SORT1 (sortilin 1)
- RGS2 (regulator of G protein signaling 2)
- APOC3 (apolipoprotein C3)
- BICD1 (BICD cargo adaptor 1)
- APOA1 (apolipoprotein A1)
- POR (cytochrome p450 oxidoreductase)
- ANGPTL3 (angiopoietin like 3)
- ANXA1 (annexin A1)
- PLIN5 (perilipin 5)
- APOC1 (apolipoprotein C1)
- PLA2R1 (phospholipase A2 receptor 1)
- ABL1 (ABL proto-oncogene 1, non-receptor tyrosine kinase)
- ANGPTL4 (angiopoietin like 4)

Gene list: negative regulation of lipase activity
Any process that decreases the frequency, rate or extent of lipase activity, the hydrolysis of a lipid or phospholipid. (Gene Ontology, GO_0060192)
Link: http://amigo.geneontology.org/amigo/term/GO:0060192
